Gene set: GOMF_MECHANOSENSITIVE_MONOATOMIC_ION_CHANNEL_ACTIVITY
Species: Homo sapiens
Database: MSigDB 2026.2.Hs, GO molecular function
Description: mechanosensitive monoatomic ion channel activity
Exact source: GO:0008381

Members (17):
- KCNK10 (potassium two pore domain channel subfamily K member 10)
- KCNK2 (potassium two pore domain channel subfamily K member 2)
- KCNK4 (potassium two pore domain channel subfamily K member 4)
- PIEZO1 (piezo type mechanosensitive ion channel component 1 (Er blood group))
- PIEZO2 (piezo type mechanosensitive ion channel component 2)
- TMC1 (transmembrane channel like 1)
- TMC2 (transmembrane channel like 2)
- TMC3 (transmembrane channel like 3)
- TMC4 (transmembrane channel like 4)
- TMC5 (transmembrane channel like 5)
- TMC6 (transmembrane channel like 6)
- TMC7 (transmembrane channel like 7)
- TMC8 (transmembrane channel like 8)
- TMEM150C (transmembrane protein 150C)
- TMEM63A (transmembrane protein 63A)
- TMEM63B (transmembrane protein 63B)
- TRPV4 (transient receptor potential cation channel subfamily V member 4)
